Organism: Homo sapiens
Source: Enrichr library ARCHS4 TFs Coexp
Set type: genes whose expression correlates most with the named gene across public RNA-seq samples
Resource: http://amp.pharm.mssm.edu/archs4

Genes (299):
AC004461.4, AC008264.4, AC009336.19, AC010091.1, AC068522.4, AC073410.1, AC079753.4, AC096921.2, ACTG1P16, ADAM3B, ADRB3, AL138479.3, AMPD3, ANKLE1, ANKRD52, ARL10, BAG6, BCORL1, BEGAIN, BEST1, BGN, BMF, BMPER, BNIP3P27, BNIP3P4,
BSDC1, C10orf53, C1QL4, C1QTNF1, C20orf202, CALHM5, CAPN13, CCDC92, CCN5, CCNI2, CD180, CDC50B, CDH26, CDK15, CDY4P, CEACAMP10, CHAF1B, CHODL, CHRNA2, CHRNB1, CLEC2L, CLK3P2, CLPTM1L, CMIP, COL14A1,
CPEB1, CPNE6, CSDC2, CTC-281F24.3, CTD-2318O12.1, CTD-2562G15.2, CTD-3148I10.9, CYCSP10, CYP4F11, DCAKD, DGKA, DGKB, DRC5, EFHC1, EHD3, EXOC3L4, FAM107A, FAM120C, FAM163A, FAM167A, FAM169BP, FAM177B, FAM180B, FAM241A, FAM27D1,
FAM27E2, FAM76B, FAM78B, FAR2P2, FBXL2, FCRLB, FGF9, FLT1, FNDC10, FOXC1, FOXI2, FOXL2NB, FXYD7, GABRB2, GABRE, GAL3ST4, GALNT8, GLP1R, GLRA3, GNG7, GNL3LP1, GOLGA2P11, GPX6, GRM2, HAPLN4,
HCG4P11, HMOX1, HNRNPCP6, HOXB13, HOXC6, HOXC9, HOXD10, HOXD11, HOXD13, HOXD4, HS3ST3A1, HSPE1P9, HTR2A, IRS4, ISL2, ITGA8, KASH5, KCNC4, KCNJ5, KCNK10, KCNK4, KLF2P4, KLHL32, LASP1NB, LHFPL5,
LHFPL6, LINC02898, LOC100421166, LPO, LRFN1, LRRC74B, LRRC77P, LY6G6E, MACC1, MAP7D2, MAPK10, MARCHF3, MAS1, MC2R, MCM8, MED24, MEOX2, MNX1, MRPL49P1, MRPS18AP1, MS4A2, MTAP, MTND2P21, MTND6P5, MTRNR2L3,
MUC15, MYADM, NALF1, NBPF9, NEFH, NEFHP1, NFAT5, NHSL2, NLK, NMRK1, NR2E1, NR2F2, NRN1, NTRK1, NUCLEOLINP1, NUP98, ONECUT3, PABPC1L2A, PARP11, PBX1, PCDH7, PCDHA5, PCDHGB3, PCSK1N, PDE10A,
PHACTR2P1, PHB1P12, PHEX, PHKA2, PKNOX1, PLA2G7, PLBD2, POFUT3, POU4F2, PPEF1, PPFIBP2, PPIC, PPP1R1C, PPP2R1B, PRDM11, PRKXP1, RAB36, RAPH1, RD3, RFWD3, RGR, RP1-130L23.1, RP11-1109M24.14, RP11-12A20.4, RP11-12A20.6,
RP11-12A20.7, RP11-157L3.11, RP11-216M21.1, RP11-244K5.6, RP11-250H24.6, RP11-272L13.4, RP11-292B8.2, RP11-29H23.5, RP11-350E12.5, RP11-420A21.1, RP11-451F14.1, RP11-452D2.2, RP11-47I22.4, RP11-507K13.4, RP11-548K12.1, RP11-566K11.2, RP11-574E24.3, RP11-693N9.2, RP11-694O4.1, RP11-697H10.1, RP11-715J22.1, RP11-73E6.2, RP11-810K23.10, RP11-822E23.6, RP11-9J18.1,
RP3-393P12.1, RP4-576H24.2, RP5-1142J19.2, RP6-24A23.6, RPEL1, RPL23AP35, RPL23AP66, RPS4XP10, RPS6KL1, RPSAP52, RRM2P2, RUNDC3B, SACK1C, SAMD11, SCAP, SCB-64M4.1, SCGB2B2, SCN4B, SEC14L1, SEPTIN4, SERTM1, SHANK1, SHISAL2A, SLC18A3, SLC2A11,
SLC35D3, SLC4A5, SLC5A7, SMAGP, SMCO4, SNCG, SPATA2P1, SPATA6, SPRY3, SPX, SSX13P, SSX2, SSX2B, SSX7, STAG3L3, SUSD2, SV2C, SYT2, SYT3, SYTL4, TAC4, TBX2, TFAP4, THAP12P9, TIAM2,
TMEM127, TMEM178B, TMEM233, TMPRSS13, TMTC2, TNFRSF13C, TREH, TREML2, TTC7B, TTPAL, UGT1A7, USB1, VAMP1, VPS36, WNT9A, WTIP, WWC1, XDH, YAP1, YJEFN3, ZBTB12BP, ZNF621, ZNF703, ZSWIM8

Gene list: PRDM6 human tf ARCHS4 coexpression
